# M.dlpap

Organism: Caenorhabditis elegans
Source: Alliance of Genome Resources curated wild-type expression

post-embryonic cell of pedigree M.dlpap, only present in male.

Genes expressed here (4):
- cye-1 (G1/S-specific cyclin-E): (Nematoda Life Stage, immunohistochemistry) PMID:12606285
- dig-1 (Mesocentin): (Nematoda Life Stage, in situ reporter) PMID:16887823
- egl-15 (Myoblast growth factor receptor egl-15;receptor protein-tyrosine kinase): (Nematoda Life Stage, immunohistochemistry) PMID:15115754
- unc-73 (CRAL-TRIO domain-containing protein;DH domain-containing protein;Rho guanine nucleotide exchange factor 26;Triple functional domain protein): (Nematoda Life Stage, in situ reporter) PMID:9529254

Identifier: WBbt:0007167
Parent terms: is a post-embryonic cell; is a male sex myoblast
